Organism: Homo sapiens
Source: DisGeNET, all sources
Class: Neoplastic Process

Score below 0.1, mostly text-mined (9):
MUC2, KRAS, BRAF, CDX2, HIF1A, SMAD4, PTEN, TP53, SATB2

Disease: Mucinous neoplasm
UMLS: C1334811
